HSPA8
Homo sapiens, miEAA, NPInter mature

microRNAs (146):
hsa-miR-191-3p, hsa-miR-1227-3p, hsa-miR-519a-3p, hsa-miR-218-2-3p, hsa-miR-296-3p, hsa-miR-433-3p, hsa-miR-99a-3p, hsa-miR-4295, hsa-miR-1294, hsa-miR-28-3p, hsa-miR-365a-3p, hsa-miR-299-3p, hsa-miR-148b-3p, hsa-miR-367-3p, hsa-miR-302c-3p, hsa-miR-125b-5p, hsa-miR-548a-3p, hsa-miR-130b-3p, hsa-miR-142-3p, hsa-miR-4302, hsa-miR-128-3p, hsa-miR-152-3p, hsa-miR-3666, hsa-miR-4465, hsa-miR-224-3p,
hsa-miR-512-3p, hsa-miR-520d-3p, hsa-miR-582-3p, hsa-miR-340-3p, hsa-miR-454-3p, hsa-miR-4327, hsa-miR-2110, hsa-miR-3120-3p, hsa-miR-877-3p, hsa-miR-372-3p, hsa-miR-15b-3p, hsa-miR-302b-3p, hsa-miR-448, hsa-miR-892a, hsa-miR-365b-3p, hsa-miR-644a, hsa-miR-373-3p, hsa-miR-522-3p, hsa-miR-182-3p, hsa-miR-32-3p, hsa-miR-192-3p, hsa-miR-302e, hsa-miR-195-3p, hsa-miR-199b-3p, hsa-miR-301b-3p,
hsa-miR-3139, hsa-miR-708-3p, hsa-miR-103b, hsa-miR-181a-2-3p, hsa-miR-93-3p, hsa-miR-222-3p, hsa-miR-519c-3p, hsa-miR-331-3p, hsa-miR-621, hsa-miR-16-1-3p, hsa-miR-20a-3p, hsa-miR-921, hsa-miR-548f-3p, hsa-miR-323b-3p, hsa-miR-5590-3p, hsa-miR-615-3p, hsa-miR-3140-3p, hsa-miR-338-3p, hsa-miR-548p, hsa-miR-151a-3p, hsa-miR-125a-3p, hsa-miR-587, hsa-miR-147a, hsa-miR-302a-3p, hsa-miR-3130-3p,
hsa-miR-301a-3p, hsa-miR-580-3p, hsa-miR-520a-3p, hsa-miR-1224-3p, hsa-miR-557, hsa-miR-34b-3p, hsa-miR-665, hsa-miR-25-3p, hsa-miR-130a-3p, hsa-miR-15b-5p, hsa-miR-1284, hsa-miR-514a-3p, hsa-miR-4319, hsa-miR-510-5p, hsa-miR-545-3p, hsa-miR-744-3p, hsa-miR-646, hsa-miR-20b-3p, hsa-miR-96-5p, hsa-miR-324-3p, hsa-miR-1297, hsa-miR-520e-3p, hsa-miR-199a-5p, hsa-miR-3163, hsa-miR-106a-3p,
hsa-miR-15a-3p, hsa-miR-519d-3p, hsa-miR-302d-3p, hsa-miR-625-3p, hsa-miR-9-5p, hsa-miR-4255, hsa-miR-29a-5p, hsa-miR-221-3p, hsa-miR-520b-3p, hsa-miR-519b-3p, hsa-miR-526b-3p, hsa-miR-548e-3p, hsa-miR-26b-3p, hsa-miR-500a-3p, hsa-miR-151b, hsa-miR-199a-3p, hsa-miR-140-3p, hsa-miR-26a-2-3p, hsa-miR-323a-3p, hsa-miR-4273, hsa-miR-199b-5p, hsa-miR-514b-3p, hsa-miR-216b-5p, hsa-miR-4291, hsa-miR-33a-3p,
hsa-miR-4307, hsa-miR-149-3p, hsa-miR-19b-1-5p, hsa-miR-942-5p, hsa-miR-106b-3p, hsa-miR-29b-2-5p, hsa-miR-148a-3p, hsa-miR-770-5p, hsa-miR-19a-3p, hsa-miR-766-3p, hsa-miR-215-5p, hsa-miR-563, hsa-miR-17-3p, hsa-miR-548t-5p, hsa-miR-1248, hsa-miR-607, hsa-miR-520c-3p, hsa-miR-1914-3p, hsa-miR-380-3p, hsa-miR-4267, hsa-miR-203a-3p
